# developmental and epileptic encephalopathy 59

Organism: Rattus norvegicus
Source: Rat Genome Database disease ontology annotations
Evidence codes: ISO sequence orthology

A developmental and epileptic encephalopathy characterized by severe global developmental delay and onset of seizures in the first months of life that has material basis in heterozygous mutation in the GABBR2 gene on chromosome 9q22.

Genes annotated directly (1):
- Gabbr2 (gamma-aminobutyric acid type B receptor subunit 2): ISO from OMIM; ISO from ClinVar PMID:25741868

Identifier: DOID:0080291
Synonyms: DEE59; early infantile epileptic encephalopathy 59; EIEE59
Parent terms: is a early infantile epileptic encephalopathy; is a autosomal dominant disease; is a developmental and epileptic encephalopathy
